# VARENICLINE

Organism: Homo sapiens
Source: Harmonizome dataset DGIdb Drug Targets 2026
Set type: drug
Association: protein-drug associations by data aggregation and curation
Measurement: association by data aggregation

Genes (10):
- ZBTB4 (zinc finger and BTB domain containing 4)
- HYKK (hydroxylysine kinase)
- ICAM5 (intercellular adhesion molecule 5)
- CHRFAM7A (CHRNA7 (exons 5-10) and FAM7A (exons A-E) fusion)
- CHRNB2 (cholinergic receptor nicotinic beta 2 subunit)
- CHRNB1 (cholinergic receptor nicotinic beta 1 subunit)
- CHRNB4 (cholinergic receptor nicotinic beta 4 subunit)
- CHRNA3 (cholinergic receptor nicotinic alpha 3 subunit)
- CHRNA4 (cholinergic receptor nicotinic alpha 4 subunit)
- CHRNA7 (cholinergic receptor nicotinic alpha 7 subunit)

Link: https://dgidb.org/results?searchType=drug&searchTerms=VARENICLINE
